Organism: Homo sapiens
Source: Harmonizome dataset DisGeNET Gene-Disease Associations
Set type: disease
Association: gene-disease associations curated from genetic association studies
Measurement: genetic association by data aggregation from genome-wide association and other genetic association studies

Genes (52):
- AGRP (agouti related neuropeptide)
- APOE (apolipoprotein E)
- APP (amyloid beta precursor protein)
- ARTN (artemin)
- BAG3 (BAG cochaperone 3)
- CCL2 (C-C motif chemokine ligand 2)
- CD14 (CD14 molecule)
- CEBPZ (CCAAT enhancer binding protein zeta)
- CHRFAM7A (CHRNA7 (exons 5-10) and FAM7A (exons A-E) fusion)
- CHRNA7 (cholinergic receptor nicotinic alpha 7 subunit)
- CLEC10A (C-type lectin domain containing 10A)
- CSF2 (colony stimulating factor 2)
- CTNNB1 (catenin beta 1)
- CXCL10 (C-X-C motif chemokine ligand 10)
- CXCL8 (C-X-C motif chemokine ligand 8)
- DRD1 (dopamine receptor D1)
- DRD2 (dopamine receptor D2)
- ERVW-1 (endogenous retrovirus group W member 1, envelope)
- F2R (coagulation factor II thrombin receptor)
- FOXO3 (forkhead box O3)
- GC (GC vitamin D binding protein)
- GLS (glutaminase)
- GRIN2A (glutamate ionotropic receptor NMDA type subunit 2A)
- ICAM5 (intercellular adhesion molecule 5)
- IFNG (interferon gamma)
- IL6 (interleukin 6)
- ITIH4 (inter-alpha-trypsin inhibitor heavy chain 4)
- LAMC2 (laminin subunit gamma 2)
- LAMP1 (lysosome associated membrane protein 1)
- MCIDAS (multiciliate differentiation and DNA synthesis associated cell cycle protein)
- MDM2 (MDM2 proto-oncogene)
- MEN1 (menin 1)
- MGLL (monoglyceride lipase)
- MMP1 (matrix metallopeptidase 1)
- MMP21 (matrix metallopeptidase 21)
- MMP23B (matrix metallopeptidase 23B)
- MMP3 (matrix metallopeptidase 3)
- MMP7 (matrix metallopeptidase 7)
- MMP8 (matrix metallopeptidase 8)
- MORN4 (MORN repeat containing 4)
- MTDH (metadherin)
- NDRG1 (N-myc downstream regulated 1)
- NLRP3 (NLR family pyrin domain containing 3)
- NOS2 (nitric oxide synthase 2)
- PAEP (progestagen associated endometrial protein)
- PALM2AKAP2 (PALM2 and AKAP2 fusion)
- PLA2G4A (phospholipase A2 group IVA)
- SLC1A2 (solute carrier family 1 member 2)
- SNCA (synuclein alpha)
- TAT (tyrosine aminotransferase)
- TIMP2 (TIMP metallopeptidase inhibitor 2)
- YWHAE (tyrosine 3-monooxygenase/tryptophan 5-monooxygenase activation protein epsilon)

Gene list: Hiv-Associated Neurocognitive Disorder
Link: https://www.disgenet.org/browser/0/1/0/C4285693
